# 17115125-Table2

Organism: Homo sapiens
Source: Harmonizome dataset GeneSigDB Published Gene Signatures
Set type: PubMedID
Association: gene-PubMedID associations by PubMedID of publication reporting gene signature
Measurement: association by data aggregation

Genes (11):
- ADH7 (alcohol dehydrogenase 7 (class IV), mu or sigma polypeptide)
- AKR1B10 (aldo-keto reductase family 1 member B10)
- AKR1C3 (aldo-keto reductase family 1 member C3)
- ALDH3A1 (aldehyde dehydrogenase 3 family member A1)
- CX3CL1 (C-X3-C motif chemokine ligand 1)
- CYP1B1 (cytochrome P450 family 1 subfamily B member 1)
- GADD45B (growth arrest and DNA damage inducible beta)
- GPX2 (glutathione peroxidase 2)
- NQO1 (NAD(P)H quinone dehydrogenase 1)
- PIR (pirin)
- UCHL1 (ubiquitin C-terminal hydrolase L1)

Study: PMID:17115125
Link: http://genesigdb.org/genesigdb/signaturedetail.jsp?signatureId=17115125-Table2
